Gene list: MP_SPINA_BIFIDA_OCCULTA
Species: Mus musculus
Database: MSigDB 2026.2.Mm, Mammalian Phenotype Ontology
Description: defective closure of the laminae of the vertebral column in the lumbosacral region without hernial protrusion of the spinal cord or meninges; the mildest, most common and often asymptomatic form of spina bifida, identified externally by a skin depression or dimple, dark tufts of hair, telangiectasis, or soft subcutaneous lipomas at the site of defect
Exact source: MP:0005297

Members (15):
- Pkd1 (polycystin 1, transient receptor potential channel interacting)
- Trpm6 (transient receptor potential cation channel, subfamily M, member 6)
- Lasp1 (LIM and SH3 protein 1)
- Tulp3 (TUB like protein 3)
- Rab23 (RAB23, member RAS oncogene family)
- Pdgfc (platelet-derived growth factor, C polypeptide)
- Traf4 (TNF receptor associated factor 4)
- Foxc2 (forkhead box C2)
- Lrp6 (low density lipoprotein receptor-related protein 6)
- Suz12 (SUZ12 polycomb repressive complex 2 subunit)
- Apaf1 (apoptotic peptidase activating factor 1)
- Nog (noggin)
- Gt(ROSA)26Sor (gene trap ROSA 26, Philippe Soriano)
- T (brachyury, T-box transcription factor T)
- Tgfb2 (transforming growth factor, beta 2)
